abnormal decidua capsularis morphology
Mus musculus, Mouse Genome Informatics, Mammalian Phenotype annotations of single-gene genotypes

any structural anomaly of the layer of uterine endometrium overlying the implanted chorionic vesicle and facing the uterine cavity

Identifier: MP:0012530
Synonyms: abnormal capsular decidua morphology; abnormal decidua reflexa morphology; abnormal membrana adventitia morphology
Parent terms: is a abnormal maternal decidual layer morphology

Genes whose perturbation gives this phenotype (1):
- Il11ra1 (interleukin 11 receptor subunit alpha 1): Il11ra1<tm1Gos>/Il11ra1<tm1Gos> PMID:9679067; Il11ra1<tm1Wehi>/Il11ra1<tm1Wehi> PMID:9500603
